PCOLCE2
Homo sapiens, miEAA, NPInter mature

microRNAs (2):
- hsa-miR-182-3p
- hsa-miR-381-3p
